Disease: arteriosclerosis
Species: Rattus norvegicus
Database: Rat Genome Database disease ontology annotations
Description: An artery disease that is characterized by a thickening and hardening of arterial walls in the arteries.
Identifier: DOID:2349
Synonyms: arterioscleroses; ARTERIOSCLEROSIS DISORDER; arteriosclerotic vascular disease
Parent terms: is a artery disease; is a Arterial Occlusive Diseases
Child terms with annotated genes: Schimke immuno-osseous dysplasia (1); intracranial arteriosclerosis (68); arteriosclerotic cardiovascular disease (215); coronary artery disease (609); intermittent claudication (12); arteriosclerosis obliterans (2); arteriolosclerosis (1)
Further genes annotated only to more specific terms: 680
Evidence codes: IDA direct assay; IEP expression pattern; IMP mutant phenotype; ISO sequence orthology; TAS traceable author statement

Genes annotated directly (109):
- Abcg5 (ATP binding cassette subfamily G member 5): susceptibility, ISO PMID:11099417
- Abcg8 (ATP binding cassette subfamily G member 8): susceptibility, ISO PMID:11099417
- Acat1 (acetyl-CoA acetyltransferase 1): ISO PMID:15961705
- Acat2 (acetyl-CoA acetyltransferase 2): ISO PMID:16675724
- Aif1 (allograft inflammatory factor 1): ISO PMID:18204784
- Akr1b1 (aldo-keto reductase family 1 member B1): ISO PMID:16127462
- Aldh3a1 (aldehyde dehydrogenase 3 family, member A1): ISO PMID:3949078
- Alox5 (arachidonate 5-lipoxygenase): ISO PMID:14702425; ISO from GAD PMID:15118671
- Alox5ap (arachidonate 5-lipoxygenase activating protein): ISO PMID:17379835; ISO PMID:18258817
- Alpl (alkaline phosphatase, biomineralization associated): ISO PMID:17010978
- Apoa1 (apolipoprotein A1): ISO from GAD PMID:15118671 | treatment, IDA PMID:20639628
- Apob (apolipoprotein B): ISO PMID:19260948
- Apoe (apolipoprotein E): ISO from CTD PMID:17118406
- Apoh (apolipoprotein H): ISO PMID:6613192
- Atm (ATM serine/threonine kinase): susceptibility, ISO PMID:15863839
- B2m (beta-2 microglobulin): ISO PMID:16221094
- Ccl2 (C-C motif chemokine ligand 2): ISO PMID:18093596
- Ccl5 (C-C motif chemokine ligand 5): IEP PMID:16259780; ISO PMID:14656931; ISO PMID:19752857
- Ccr5 (C-C motif chemokine receptor 5): ISO PMID:17138939
- Cd36 (CD36 molecule): severity, ISO PMID:18723424
- Cdh13 (cadherin 13): ISO PMID:11326751
- Chi3l1 (chitinase 3 like 1): ISO PMID:10073974
- Cx3cr1 (C-X3-C motif chemokine receptor 1): ISO PMID:12600915
- Dusp1 (dual specificity phosphatase 1): ISO PMID:15242861
- Egr1 (early growth response 1): ISO PMID:10712437; ISO PMID:14670837; ISO PMID:21099169
- Esr1 (estrogen receptor 1): ISO PMID:17903303
- F13a1 (coagulation factor XIII A1 chain): ISO PMID:11941274
- F7 (coagulation factor VII): severity, ISO PMID:9569183
- Faslg (Fas ligand): ISO PMID:14739407
- Fbln5 (fibulin 5): ISO PMID:10428823
- Furin (furin (paired basic amino acid cleaving enzyme)): ISO PMID:15756593
- Gata2 (GATA binding protein 2): ISO from CTD PMID:28569748
- Gpx1 (glutathione peroxidase 1): ISO PMID:17420349
- Gsta4 (glutathione S-transferase alpha 4): ISO from CTD PMID:15064094
- Hgf (hepatocyte growth factor): severity, ISO PMID:9350587
- Hmox1 (heme oxygenase 1): ISO PMID:12958201
- Hp (haptoglobin): ISO PMID:17068284 | susceptibility, ISO PMID:8228210
- Hspd1 (heat shock protein family D (Hsp60) member 1): ISO PMID:17070529
- Icam1 (intercellular adhesion molecule 1): ISO from CTD PMID:28569748
- Icos (inducible T-cell co-stimulator): ISO PMID:17060381
- Ifngr1 (interferon gamma receptor 1): ISO PMID:20655098
- Igf1 (insulin-like growth factor 1): ISO PMID:15625284
- Igfbp3 (insulin-like growth factor binding protein 3): ISO PMID:15625284
- Il10 (interleukin 10): ISO PMID:12765335 | susceptibility, ISO PMID:16523426
- Il15 (interleukin 15): ISO PMID:11485899
- Il18bp (interleukin 18 binding protein): ISO PMID:11577031
- Il1b (interleukin 1 beta): IEP PMID:17132885; ISO PMID:17189873 | susceptibility, ISO PMID:17213232
- Il6st (interleukin 6 cytokine family signal transducer): ISO PMID:17664290 | susceptibility, ISO PMID:17664290
- Itga1 (integrin subunit alpha 1): ISO PMID:15976328
- Itga2 (integrin subunit alpha 2): susceptibility, ISO PMID:11978651
- Itga7 (integrin subunit alpha 7): IEP PMID:14988073
- Itgb3 (integrin subunit beta 3): ISO PMID:12746502
- Kdr (kinase insert domain receptor): IEP PMID:15665766; ISO PMID:16873710
- Kl (Klotho): ISO from CTD PMID:9363890; ISO PMID:9363890
- Lcat (lecithin cholesterol acyltransferase): ISO PMID:12673583 | susceptibility, ISO PMID:12673583
- Ldlr (low density lipoprotein receptor): ISO PMID:12969990
- Lepr (leptin receptor): ISO PMID:11460888
- Lipe (lipase E, hormone sensitive type): IDA PMID:10064727; ISO PMID:10729384
- Lipg (lipase G, endothelial type): ISO PMID:15304490
- Lmna (lamin A/C): IEP PMID:16620292
- Lox (lysyl oxidase): IDA PMID:24127
- Lrp1 (LDL receptor related protein 1): ISO PMID:14739216 | susceptibility, ISO PMID:17303763
- Lta (lymphotoxin alpha): ISO PMID:11809756
- Ltb4r (leukotriene B4 receptor): ISO PMID:16043658
- Map3k7 (mitogen activated protein kinase kinase kinase 7): ameliorates, IMP PMID:35078016
- Mapk9 (mitogen-activated protein kinase 9): ISO PMID:15567863
- Met (MET proto-oncogene, receptor tyrosine kinase): ISO PMID:17405187
- Mgp (matrix Gla protein): ISO PMID:8200973
- Mif (macrophage migration inhibitory factor): ISO PMID:17435771
- Mmp1 (matrix metallopeptidase 1): ISO PMID:15621056
- Mmp12 (matrix metallopeptidase 12): ISO PMID:16221765
- Mmp13 (matrix metallopeptidase 13): ISO PMID:16230484 | susceptibility, ISO PMID:12392760
- Mmp14 (matrix metallopeptidase 14): IEP PMID:12526080
- Mmp2 (matrix metallopeptidase 2): ISO PMID:12526080
- Mmp3 (matrix metallopeptidase 3): ISO PMID:15823277
- Mmp9 (matrix metallopeptidase 9): IDA PMID:16317521; ISO PMID:15823277
- Msr1 (macrophage scavenger receptor 1): ISO PMID:14664792; ISO PMID:15567863; ISO PMID:9069289
- Ndufs6-ps1 (NADH:ubiquinone oxidoreductase subunit S6, pseudogene 1): IEP PMID:16620292
- Nfkbia (NFKB inhibitor alpha): ISO from CTD PMID:28569748
- Nme2 (NME/NM23 nucleoside diphosphate kinase 2): ISO PMID:17272673
- Nos1 (nitric oxide synthase 1): ISO PMID:16627802
- Nos3 (nitric oxide synthase 3): ISO from CTD PMID:14736551
- Notch4 (notch receptor 4): ISO PMID:18802018
- Npc1l1 (NPC1 like intracellular cholesterol transporter 1): ISO PMID:17218600
- Nppc (natriuretic peptide C): ISO PMID:8989116
- Npy (neuropeptide Y): ISO PMID:11689216
- P2ry12 (purinergic receptor P2Y12): ISO PMID:19295309
- Pappa (pappalysin 1): ISO PMID:16614002; ISO PMID:17510462
- Pla2g15 (phospholipase A2, group XV): ISO PMID:15781238
- Pon1 (paraoxonase 1): ISO PMID:16627808
- Pparg (peroxisome proliferator-activated receptor gamma): treatment, IDA PMID:15967870
- Prdx6 (peroxiredoxin 6): ISO PMID:15488866
- Ptgds (prostaglandin D2 synthase): susceptibility, ISO PMID:15970590
- Ptger4 (prostaglandin E receptor 4): ISO PMID:16020747
- Ptgs2 (prostaglandin-endoperoxide synthase 2): ISO PMID:16458279 | resistance, ISO PMID:17643885 | severity, ISO PMID:17643885
- Rela (RELA proto-oncogene, NF-kB subunit): IEP PMID:18637019
- Senp1 (SUMO specific peptidase 1): ISO from CTD PMID:28569748
- Serpina1 (serpin family A member 1): ISO from CTD PMID:12692006 | disease progression, ISO PMID:12692006
- Soat2 (sterol O-acyltransferase 2): susceptibility, ISO PMID:17431188
- Tbxas1 (thromboxane A synthase 1): IDA PMID:11331452
- Tgfb1 (transforming growth factor, beta 1): ISO PMID:16733295
- Tgfbr2 (transforming growth factor, beta receptor 2): ISO PMID:16733295
- Tlr4 (toll-like receptor 4): susceptibility, ISO PMID:16890863
- Tnfrsf14 (TNF receptor superfamily member 14): ISO PMID:11742877
- Tnfrsf1a (TNF receptor superfamily member 1A): susceptibility, ISO PMID:17442899
- Tnfsf10 (TNF superfamily member 10): ISO PMID:17000905
- Vcam1 (vascular cell adhesion molecule 1): ISO from CTD PMID:28569748
- Vcan (versican): TAS PMID:10397680
- Vldlr (very low density lipoprotein receptor): ISO PMID:10985956
